Organism: Dictyostelium discoideum
Source: Gene Ontology annotations
Aspect: molecular function
Evidence codes: IBA biological aspect of ancestor; IDA direct assay; IEA electronic annotation

Genes annotated directly (2):
- cdk1 (CDC2 subfamily protein kinase): enables, IDA PMID:10102987; IDA PMID:12074548; IEA; IBA
- cdk5 (CDK family protein kinase): enables, IDA PMID:10102987; IEA; IBA

Genes annotated directly: enables, IEA; IBA (5):
cdk8 DDB_G0274007 DDB_G0292550 cdk7 DDB_G0272797

Genes annotated directly: enables, IEA (6):
DDB_G0268078, DDB_G0278487, cdk11, cdk9-1, cdk9-2, cdk10

GO term: cyclin-dependent protein serine/threonine kinase activity
Cyclin-dependent catalysis of the reactions: ATP + protein serine = ADP + protein serine phosphate, and ATP + protein threonine = ADP + protein threonine phosphate.
Identifier: GO:0004693
Synonyms: CDK activity; CDK, catalytic subunit activity; cyclin-dependent protein kinase, intrinsic catalyst activity
Parent terms: is a protein serine/threonine kinase activity; is a cyclin-dependent protein kinase activity
